# dendrite regeneration

Organism: Sus scrofa
Source: Gene Ontology annotations
Aspect: biological process
Evidence codes: ISS sequence or structural similarity

The regrowth of dendrites in response to their loss or damage.

Genes annotated directly (1):
- PTN (pleiotrophin): involved in, ISS

Identifier: GO:0031104
Parent terms: is a dendrite development; is a neuron projection regeneration
